microRNA set: GO0043089 positive regulation of cdc42 gtpase activity
Species: Mus musculus
Database: miEAA, miRWalk GO mature

microRNAs (2):
mmu-miR-19b-3p, mmu-miR-301b-3p
